Organism: Homo sapiens
Source: GeneSigDB
Tissue: Colon
Study organism: Human
Platform: Agilent_HumanGenome
Source paper: PMID 18317448, Table11

Genes (9):
- AKR1B1 (aldo-keto reductase family 1 member B)
- AKR1B10 (aldo-keto reductase family 1 member B10)
- CEMIP (cell migration inducing hyaluronidase 1)
- CKB (creatine kinase B)
- CXCR4 (C-X-C motif chemokine receptor 4)
- GRB10 (growth factor receptor bound protein 10)
- SPINK1 (serine peptidase inhibitor Kazal type 1)
- SQOR (sulfide quinone oxidoreductase)
- SYT13 (synaptotagmin 13)

Signature: Colon_Gouyer08_09genes
Table 1. Upregulated genes (ratio>10  n=10) in HT-29 5M21 cells versus parental HT-29 STD human colon cancer cells  and their corresponding GenBank accession numbers Bold signifies TATI (SPINK1).
